Relations of Homo sapiens DMP1 in MSigDB transcription factor motif sets, through Pathway Commons

DMP1 has its expression controlled by ATF3; CEBPG; FOXO4; GABPA; GABPB2; LEF1; MAF; MEF2A; NKX2-1; RUNX1; SOX9; SPI1.